Gene set: GOMF_PROTEIN_TYROSINE_KINASE_INHIBITOR_ACTIVITY
Species: Mus musculus
Database: MSigDB 2026.2.Mm, GO molecular function
Description: protein tyrosine kinase inhibitor activity
Exact source: GO:0030292

Members (11):
- Ahsg (alpha-2-HS-glycoprotein)
- Cav1 (caveolin 1, caveolae protein)
- Cep43 (centrosomal protein 43)
- Dusp22 (dual specificity phosphatase 22)
- Dusp3 (dual specificity phosphatase 3 (vaccinia virus phosphatase VH1-related))
- Hyal2 (hyaluronoglucosaminidase 2)
- Ibtk (inhibitor of Bruton agammaglobulinemia tyrosine kinase)
- Ptprb (protein tyrosine phosphatase receptor type B)
- Ptprc (protein tyrosine phosphatase receptor type C)
- Rack1 (receptor for activated C kinase 1)
- Socs3 (suppressor of cytokine signaling 3)
